GO term: positive regulation of proteolysis
Species: Canis lupus familiaris
Database: Gene Ontology annotations
Description: Any process that activates or increases the frequency, rate or extent of the hydrolysis of a peptide bond or bonds within a protein.
Identifier: GO:0045862
Synonyms: positive regulation of peptidolysis; up regulation of proteolysis; up-regulation of proteolysis; upregulation of proteolysis
Parent terms: is a regulation of proteolysis; is a positive regulation of protein metabolic process
Regulates: positively regulates proteolysis
Child terms with annotated genes: positive regulation of protein processing (13); positive regulation of membrane protein ectodomain proteolysis (9)
Aspect: biological process
Evidence codes: IBA biological aspect of ancestor; IEA electronic annotation; ISS sequence or structural similarity

Genes annotated directly (2):
- STUB1 (STIP1 homology and U-box containing protein 1): involved in, IBA; IEA
- CLN6 (CLN6 transmembrane ER protein): involved in, ISS; IEA

Genes annotated directly: involved in, IEA (7):
OGT, ASPH, IST1, HDAC2, FADD, TRIM32, TBC1D10A

Further genes annotated to more specific terms (22):
TNFRSF1B, IFNG, F12, ADAM8, IL1B, ASTL, BAG2, TNF, TNP2, LOC100687983, SNX9, ADRA2A, SUFU, ANXA2, GSK3B, CCBE1, RHBDD1, PLGRKT, APOE, NKD2, MYH9, NRDC
